M cells, Mini-intestine
Mus musculus, singleCellBase

Papers: Homeostatic mini-intestines through scaffold-guided organoid morphogenesis
Tissue: Mini-intestine

Markers, PMID 32939089 (5):
Anxa5, Marcksl1, Mmp15, Myadm, Zmat3
